GO term: phosphoribosylamine-glycine ligase activity
Species: Caenorhabditis elegans
Database: Gene Ontology annotations
Description: Catalysis of the reaction: 5-phospho-D-ribosylamine + ATP + glycine = N(1)-(5-phospho-D-ribosyl)glycinamide + ADP + 2 H+ + phosphate.
Identifier: GO:0004637
Parent terms: is a ligase activity, forming carbon-nitrogen bonds
Aspect: molecular function
Evidence codes: IBA biological aspect of ancestor; IEA electronic annotation

Genes annotated directly (1):
- F38B6.4 (Phosphoribosylglycinamide formyltransferase): enables, IEA; IBA
